Dermatophytosis
Homo sapiens, DisGeNET, all sources

UMLS: C0011636
Class: Disease or Syndrome

Score below 0.1, mostly text-mined (19):
- CARD9 (caspase recruitment domain family member 9)
- IL17A (interleukin 17A)
- IFNG (interferon gamma)
- CD1A (CD1a molecule)
- COX8A (cytochrome c oxidase subunit 8A)
- DEFB4A (defensin beta 4A)
- ELK3 (ETS transcription factor ELK3)
- EPHB1 (EPH receptor B1)
- HSP90AA1 (heat shock protein 90 alpha family class A member 1)
- SLC6A2 (solute carrier family 6 member 2)
- STAT1 (signal transducer and activator of transcription 1)
- TRBV20OR9-2 (T cell receptor beta variable 20/OR9-2 (non-functional))
- TLR2 (toll like receptor 2)
- IL22 (interleukin 22)
- CLEC7A (C-type lectin domain containing 7A)
- CLEC6A (C-type lectin domain containing 6A)
- DEFB104A (defensin beta 104A)
- DEFB104B (defensin beta 104B)
- DEFB4B (defensin beta 4B)
